GO term: ammonia-lyase activity
Species: Escherichia coli K-12
Database: Gene Ontology annotations
Description: Catalysis of the release of ammonia by the cleavage of a carbon-nitrogen bond or the reverse reaction with ammonia as a substrate.
Identifier: GO:0016841
Parent terms: is a carbon-nitrogen lyase activity
Child terms with annotated genes: L-serine ammonia-lyase activity (4); threonine deaminase activity (2); D-serine ammonia-lyase activity (1); aspartate ammonia-lyase activity (1); diaminopropionate ammonia-lyase activity (1); ethanolamine ammonia-lyase activity (2)
Aspect: molecular function
Evidence codes: IEA electronic annotation

Genes annotated directly (1):
- tdcB (catabolic threonine dehydratase): enables, IEA

Further genes annotated to more specific terms (9):
- aspA (aspartate ammonia-lyase)
- dsdA (D-serine ammonia-lyase)
- eutB (ethanolamine ammonia-lyase subunit alpha)
- eutC (ethanolamine ammonia-lyase subunit beta)
- ilvA (threonine deaminase)
- sdaA (L-serine deaminase I)
- sdaB (L-serine deaminase II)
- tdcG (L-serine deaminase III)
- ygeX (2,3-diaminopropionate ammonia-lyase)
